GO term: threonine deaminase activity
Species: Arabidopsis thaliana
Database: Gene Ontology annotations
Description: Catalysis of the reaction: L-threonine = 2-oxobutanoate + NH4.
Identifier: GO:0004794
Synonyms: L-threonine ammonia-lyase (2-oxobutanoate-forming); L-threonine ammonia-lyase activity; L-threonine deaminase activity; L-threonine dehydratase activity; threonine dehydrase activity
Parent terms: is a ammonia-lyase activity
Aspect: molecular function
Evidence codes: IBA biological aspect of ancestor; IDA direct assay; IEA electronic annotation; IMP mutant phenotype

Genes annotated directly (1):
- OMR1 (L-O-methylthreonine resistant 1): enables, IMP PMID:12228340; IDA PMID:28522547; IEA; IBA
